Relations of Homo sapiens NAGLU in MSigDB transcription factor motif sets, through Pathway Commons

NAGLU has its expression controlled by AHR; MYOD1; REPIN1; TFAP4.